# neuron projection development (GO:0031175)

Organism: Drosophila melanogaster
Source: FlyEnrichr library GO Biological Process 2018
Set type: genes annotated to a Gene Ontology biological process

Genes (44):
pros, Dscam2, Spn, sky, msn, Appl, CG1463, CG4842, stai, Sumo, GckIII, CG16974, CG4829, M6, dati, Fmr1, wrapper, fry, CG31871, CG32137, bsk, prominin-like, CG14883, CG10257, tau,
Ulp1, Mob4, Mbs, velo, exex, sn, mas, Prosap, myd, Rho1, p120ctn, pira, Pura, Hem, Rac1, Manf, Stlk, Brd7-9, Cdc42
